actin monomer binding
Candida dubliniensis CD36, Gene Ontology annotations

Binding to monomeric actin, also known as G-actin.

Identifier: GO:0003785
Synonyms: G actin binding
Parent terms: is a actin binding
Aspect: molecular function
Evidence codes: IEA electronic annotation

Genes annotated directly (1):
- COF1 (cofilin): enables, IEA
